Organism: Homo sapiens
Source: Harmonizome dataset GO Biological Process Annotations 2015
Set type: biological process

Genes (15):
PPP3CA, IL6ST, ADRB1, AGT, TRPC3, PRKCA, SLC9A1, ADK, MTPN, PDE5A, BMP10, AKAP6, CAMK2D, EDN1, IGF1

Set: positive regulation of cardiac muscle hypertrophy
Any process that increases the rate, frequency or extent of the enlargement or overgrowth of all or part of the heart due to an increase in size (not length) of individual cardiac muscle fibers, without cell division. (Gene Ontology, GO_0010613)
Link: http://amigo.geneontology.org/amigo/term/GO:0010613
